# Early B cell, Bone marrow

Organism: Homo sapiens
Source: CellMarker 2.0
Tissue: Bone marrow
Condition: normal

Marker genes (1):
- DNTT (DNA nucleotidylexotransferase): experiment (PMID 33218352)

Papers: Single cell characterization of B-lymphoid differentiation and leukemic cell states during chemotherapy in ETV6-RUNX1-positive pediatric leukemia identifies drug-targetable transcription factor activities. Genome medicine 2020 (PMID 33218352)
